# NK T cell proliferation (GO:0001866)

Organism: Homo sapiens
Source: miEAA, GO Annotations indirect mature

microRNAs (21):
hsa-let-7f-5p hsa-miR-124-3p hsa-miR-143-5p hsa-miR-25-3p hsa-miR-26b-5p hsa-miR-298 hsa-miR-331-5p hsa-miR-3665 hsa-miR-376c-3p hsa-miR-3944-5p hsa-miR-4464 hsa-miR-4666a-5p hsa-miR-4678 hsa-miR-4748 hsa-miR-505-3p hsa-miR-5087 hsa-miR-615-3p hsa-miR-657 hsa-miR-8068 hsa-miR-877-5p hsa-miR-92a-3p
